# regulation of T cell differentiation in thymus (GO:0033081)

Organism: Mus musculus
Source: miEAA, GO Annotations indirect mature

microRNAs (28):
- mmu-miR-141-3p
- mmu-miR-15a-5p
- mmu-miR-181a-5p
- mmu-miR-1927
- mmu-miR-194-5p
- mmu-miR-200a-3p
- mmu-miR-200b-3p
- mmu-miR-200c-3p
- mmu-miR-26a-5p
- mmu-miR-297a-5p
- mmu-miR-3097-3p
- mmu-miR-324-3p
- mmu-miR-329-3p
- mmu-miR-335-3p
- mmu-miR-340-5p
- mmu-miR-3473c
- mmu-miR-362-3p
- mmu-miR-425-5p
- mmu-miR-429-3p
- mmu-miR-466f-3p
- mmu-miR-466i-3p
- mmu-miR-466m-3p
- mmu-miR-466o-3p
- mmu-miR-505-5p
- mmu-miR-5113
- mmu-miR-758-3p
- mmu-miR-760-5p
- mmu-miR-9-5p
